Organism: Homo sapiens
Source: Enrichr library Rummagene signatures
Set type: gene sets mined from supplementary tables of open-access papers
Resource: https://rummagene.com/

Labelled up (44):
- SLC43A2 (solute carrier family 43 member 2)
- C1QL1 (complement C1q like 1)
- DDB2 (damage specific DNA binding protein 2)
- TNFRSF10B (TNF receptor superfamily member 10b)
- TNFRSF10D (TNF receptor superfamily member 10d)
- SYTL1 (synaptotagmin like 1)
- CHRNA3 (cholinergic receptor nicotinic alpha 3 subunit)
- PPM1D (protein phosphatase, Mg2+/Mn2+ dependent 1D)
- EFCAB10 (EF-hand calcium binding domain 10)
- ACER2 (alkaline ceramidase 2)
- EDA2R (ectodysplasin A2 receptor)
- EGR4 (early growth response 4)
- XPC (XPC complex subunit, DNA damage recognition and repair factor)
- IER5 (immediate early response 5)
- TREH (trehalase)
- PTPRU (protein tyrosine phosphatase receptor type U)
- SPATA18 (spermatogenesis associated 18)
- GRIK3 (glutamate ionotropic receptor kainate type subunit 3)
- CRTAC1 (cartilage acidic protein 1)
- ASTN2 (astrotactin 2)
- PHLDA3 (pleckstrin homology like domain family A member 3)
- FRMPD2B (FERM and PDZ domain containing 2B (pseudogene))
- ABCA12 (ATP binding cassette subfamily A member 12)
- PTCHD4 (patched domain containing 4)
- GRIN3B (glutamate ionotropic receptor NMDA type subunit 3B)
- GDF15 (growth differentiation factor 15)
- NWD1 (NACHT and WD repeat domain containing 1)
- CDKN1A (cyclin dependent kinase inhibitor 1A)
- IL24 (interleukin 24)
- DNAI3 (dynein axonemal intermediate chain 3)
- ZMAT3 (zinc finger matrin-type 3)
- VWCE (von Willebrand factor C and EGF domains)
- FRMPD2 (FERM and PDZ domain containing 2)
- BAX (BCL2 associated X, apoptosis regulator)
- FDXR (ferredoxin reductase)
- PLXNB2 (plexin B2)
- GRHL3 (grainyhead like transcription factor 3)
- TNFRSF10A (TNF receptor superfamily member 10a)
- SEZ6 (seizure related 6 homolog)
- INPP5D (inositol polyphosphate-5-phosphatase D)
- PRODH (proline dehydrogenase 1)
- SLC6A14 (solute carrier family 6 member 14)
- TNFRSF10C (TNF receptor superfamily member 10c)
- DLK1 (delta like non-canonical Notch ligand 1)

Gene list: PMC9213768-mmc2.xlsx-Up- And Down-regulated genes-Common Up
Study: PMC9213768
